Gene set: Embryonic Lethality, Incomplete Penetrance MP:0011102
Species: Mus musculus
Database: Enrichr library MGI Mammalian Phenotype Level 4 2024
Set type: genes associated with a phenotype
Resource: http://www.informatics.jax.org/

Genes (64):
Aggf1, Aifm1, Ankfy1, Arl2bp, Armc5, Becn2, Calm1, Ccn3, Cep57, Cfap276, Dhcr7, Dnajc24, Dnd1, Elmo2, Elovl6, F2, Fanci, Fktn, Foxn3, Foxp2, Gtf2i, Hic2, Hmces, Il6st, Ino80,
Itga7, Itgb1, Kif18a, Kmt2c, Kmt2b, Lfng, Mad2l2, Mettl14, Mib2, Mta2, Nodal, Npr2, Optn, P3h2, Palb2, Pax3, Pax6, Pgap6, Pgm1, Pik3cb, Porcn, Prkci, Prkd1, Rcor1, Rela,
Rpl24, Sacm1l, Sox18, Stip1, Tbx3, Tgfbrap1, Tmem107, TP63, Tro, Tulp3, Vps39, Wdr48, Zfp296, Zfp42
